# glomerular capillary system of maturing glomerular tuft

Organism: Mus musculus
Source: Alliance of Genome Resources curated wild-type expression
Aspect: anatomical structure

Genes expressed here (34):
- Vim (vimentin): (TS26, RNA in situ)
- Col15a1 (collagen, type XV, alpha 1): (TS27, immunohistochemistry) PMID:11827796
- Usp40 (ubiquitin specific peptidase 40): (TS26, immunohistochemistry) PMID:28148530
- Sox7 (SRY (sex determining region Y)-box 7): (TS23, RNA in situ)
- Clic4 (chloride intracellular channel 4): (TS23, immunohistochemistry) PMID:26786190
- Sox18 (SRY (sex determining region Y)-box 18): (TS23, RNA in situ); (TS27, RNA in situ)
- Spi1 (Spi-1 proto-oncogene): (TS23, RNA in situ)
- Rgs5 (regulator of G-protein signaling 5): (TS23, RNA in situ)
- Egr1 (early growth response 1): (TS23, RNA in situ)
- Depp1 (DEPP1 autophagy regulator): (TS26, RNA in situ)
- Dock1 (dedicator of cytokinesis 1): (TS24, immunohistochemistry) PMID:24365888
- Ano1 (anoctamin 1, calcium activated chloride channel): (TS23, RNA in situ)
- Sparc (secreted acidic cysteine rich glycoprotein): (TS23, RNA in situ)
- Igfbp5 (insulin-like growth factor binding protein 5): (TS24, immunohistochemistry) PMID:28366834
- Bcl6b (B cell CLL/lymphoma 6, member B): (TS23, RNA in situ)
- Pecam1 (platelet/endothelial cell adhesion molecule 1): (TS26, RNA in situ); (TS26, immunohistochemistry) PMID:28148530; 3 more
- Fkbp10 (FK506 binding protein 10): (TS25, knock-in reporter) PMID:24777781
- Epas1 (endothelial PAS domain protein 1): (TS27, RNA in situ)
- Eral1 (Era like 12S mitochondrial rRNA chaperone 1): (TS23, RNA in situ)
- Lmcd1 (LIM and cysteine-rich domains 1): (TS27, RNA in situ)
- Id3 (inhibitor of DNA binding 3): (TS22, RNA in situ) PMID:8922523; (TS23, RNA in situ); 1 more
- Lyve1 (lymphatic vessel endothelial hyaluronan receptor 1): (TS24, immunohistochemistry) PMID:21181199
- Baz2a (bromodomain adjacent to zinc finger domain, 2A): (TS23, RNA in situ)
- Reln (reelin): (TS23, RNA in situ)
- Crip2 (cysteine rich protein 2): (TS27, RNA in situ)
- Id1 (inhibitor of DNA binding 1, HLH protein): (TS22, RNA in situ) PMID:8922523; (TS24, RNA in situ) PMID:8922523
- Mafb (MAF bZIP transcription factor B): (TS27, RNA in situ)
- Zbtb7a (zinc finger and BTB domain containing 7a): (TS27, RNA in situ)
- Csrp1 (cysteine and glycine-rich protein 1): (TS23, RNA in situ)
- Id2 (inhibitor of DNA binding 2): (TS24, RNA in situ) PMID:8922523
- Col4a1 (collagen, type IV, alpha 1): (TS26, RNA in situ)
- Nid2 (nidogen 2): (TS23, RNA in situ)
- Sema5a (sema domain, seven thrombospondin repeats (type 1 and type 1-like), transmembrane domain (TM) and short cytoplasmic domain, (semaphorin) 5A): (TS23, RNA in situ)
- Emilin1 (elastin microfibril interfacer 1): (TS23, RNA in situ)

Identifier: EMAPA:27955
Parent terms: part of maturing glomerular tuft; part of renal vasculature; part of renal small blood vessel
